# positive regulation of cell maturation (GO:1903431)

Organism: Mus musculus
Source: miEAA, GO Annotations indirect mature

microRNAs (23):
- mmu-miR-1187
- mmu-miR-1198-5p
- mmu-miR-126a-3p
- mmu-miR-126a-5p
- mmu-miR-128-3p
- mmu-miR-181a-5p
- mmu-miR-181d-5p
- mmu-miR-18a-5p
- mmu-miR-199a-3p
- mmu-miR-27a-3p
- mmu-miR-27b-3p
- mmu-miR-30c-5p
- mmu-miR-450b-5p
- mmu-miR-452-5p
- mmu-miR-466a-5p
- mmu-miR-466d-5p
- mmu-miR-466e-5p
- mmu-miR-466i-5p
- mmu-miR-466k
- mmu-miR-466l-5p
- mmu-miR-466p-5p
- mmu-miR-511-3p
- mmu-miR-9-5p
